laminin-10 complex (GO:0043259)
Mus musculus, miEAA, GO Annotations indirect mature

microRNAs (3):
mmu-miR-1949, mmu-miR-124-3p, mmu-miR-541-5p
